nuclear dicing body
Homo sapiens, Harmonizome dataset COMPARTMENTS Text-mining Protein Localization Evidence Scores

A small round nuclear body, measuring 0.2-0.8 microns in diameter that is diffusely distributed throughout the nucleoplasm. Several proteins known to be involved in miRNA processing have been localized to these structures. D-bodies are thought to be involved in primary-miRNA processing and/or storage/assembly of miRNA processing complexes. (Gene Ontology, GO_0010445)

Set type: cellular component
Association: protein-cellular component associations from automated text-mining of biomedical literature
Measurement: association by text-mining

Genes (12):
TBC1D1, PLAG1, PNLIP, NCOA2, TST, DROSHA, HLA-DMA, GOT1, LBR, GOT2, LPL, NES
